# nervous system development (GO:0007399)

Organism: Caenorhabditis elegans
Source: WormEnrichr library GO Biological Process GeneRIF Predicted zscore
Set type: genes predicted for the term from their co-expression with genes already linked to it

Genes (200):
atgp-1 lin-2 par-1 unc-31 nlg-1 tln-1 syg-2 dep-1 attf-4 rgs-6 seb-3 fmi-1 lad-2 rbf-1 dyn-1 ccb-1 kpc-1 che-12 wdfy-3 wdr-62 tag-278 mpz-1 jip-1 Y43F8C.3 ajm-1
trk-1 dip-2 unc-33 zoo-1 camt-1 kcc-2 klc-2 shn-1 unc-64 mca-3 twk-39 syg-1 hlb-1 egl-8 F46H5.4 unc-53 F32B5.7 slo-1 unc-36 twk-2 ctbp-1 dys-1 sup-37 C34F6.10 unc-7
ddr-2 egl-2 ptl-1 fln-2 ZK287.1 lfi-1 ptp-1 apa-2 unc-14 cpna-5 unc-10 olrn-1 daf-3 unc-83 DH11.5 frm-3 ephx-1 rhgf-1 unc-70 F54C8.6 tom-1 zag-1 abts-3 bam-2 pitp-1
unc-18 unc-104 mig-38 T28D6.4 sipa-1 ten-1 lin-59 nep-11 spc-1 plx-2 tpa-1 sad-1 jnk-1 jac-1 ckr-2 unc-16 gfrl-1 unc-51 rpy-1 Y73F8A.5 gei-8 zfh-2 W03G11.4 vab-10 B0198.3
dgk-3 arcp-1 unc-13 lin-17 H11E01.3 ptp-3 unc-77 gap-1 myrf-2 unc-2 marc-5 Y64G10A.7 K05F1.6 rig-1 ncam-1 gbb-1 lgc-39 aex-3 madd-2 cla-1 dgk-1 unc-82 lrp-2 nlr-1 T23F2.2
F28E10.1 unc-80 zfp-1 rga-9 tax-6 mrp-1 toe-4 rbc-1 F39C12.1 grk-2 dnbp-1 magi-1 unc-103 F10E7.9 gogo-1 gpa-7 qui-1 egl-19 tba-5 cdh-3 gpb-1 aat-3 Y54G2A.26 F25F8.1 rig-3
ilcr-1 cst-2 tub-2 klp-4 fmil-1 cdh-1 jph-1 nrx-1 syd-1 lev-10 che-3 unc-68 syd-2 ldb-1 rpm-1 unc-73 hif-1 plc-1 max-1 bug-1 cest-19 egl-10 Y39G10AR.11 nep-21 K09F5.6
mig-39 daf-5 tmc-1 plx-1 sma-9 hda-4 H10E21.5 lin-14 nca-2 F10G8.8 ddr-1 Y75B8A.6 lrk-1 unc-44 acy-1 F26F12.3 exc-7 lrch-1 inx-1 unc-41 cfi-1 unc-9 unc-79 dop-5 ZK265.7
